Organism: Rattus norvegicus
Source: Gene Ontology annotations
Aspect: biological process
Evidence codes: IBA biological aspect of ancestor; IEA electronic annotation; ISO sequence orthology; ISS sequence or structural similarity

Genes annotated directly (9):
- Cgnl1 (cingulin-like 1): involved in, ISO
- Sptbn4 (spectrin, beta, non-erythrocytic 4): involved in, ISS; IEA; ISO
- Dsp (desmoplakin): involved in, IEA; ISO
- Hepacam (hepatic and glial cell adhesion molecule): involved in, IBA; IEA; ISO
- Ank3 (ankyrin 3): involved in, ISS; ISO
- Pak2 (p21 (RAC1) activated kinase 2): involved in, IEA; ISO
- Arhgef18 (Rho/Rac guanine nucleotide exchange factor 18): involved in, ISO
- Jak1 (Janus kinase 1): involved in, IEA; ISO
- Tjp1 (tight junction protein 1): involved in, IBA; ISO

Further genes annotated to more specific terms (16):
Abcb1a, Actb, Actg1, Actg1l1, Actn4, Cdh5, Cttn, Dlg5, F11r, Flna, Ildr1, Lsr, Mapk8, Mapk9, Mpp7, Scrib

GO term: protein localization to cell-cell junction
A process in which a protein is transported to, or maintained, in a location within a cell-cell junction.
Identifier: GO:0150105
Parent terms: is a protein localization to cell junction
Child terms with annotated genes: protein localization to tricellular tight junction (4); protein localization to adherens junction (5); protein localization to basal ectoplasmic specialization (1); protein localization to bicellular tight junction (8)
